Gene list: PMC9650865-12890 2022 2215 MOESM3 ESM.xlsx-Down-regulation-Unnamed 0
Species: Homo sapiens
Database: Enrichr library Rummagene signatures
Study: PMC9650865
Set type: gene sets mined from supplementary tables of open-access papers
Resource: https://rummagene.com/

Labelled down (29):
AKR1B10 AKR1B15 AURKA AURKB CDC20 DSP FGA FGL1 FOXM1 HMGA1 KIF2C MAGEA1 MAGEA10 MAGEA11 MAGEA12 MAGEA2 MAGEA2B MAGEA3 MAGEA4 MAGEA6 MAGEA8 MAGEA9 MAGEA9B MYBL2 SPAG5
TPX2 TROAP TXNRD1 UBE2C
